Signature: Kidney_Bourdeau04_31genes
Species: Homo sapiens
Database: GeneSigDB
Description: Table 3. 113 genes were identified; 31 were underexpressed
Tissue: Kidney
Study organism: Human
Platform: Custom cDNA Array
Source paper: PMID 14767469, Table31

Genes (24):
- A2M (alpha-2-macroglobulin)
- APOD (apolipoprotein D)
- C4A (complement C4A (Chido/Rodgers blood group))
- CARTPT (CART prepropeptide)
- CPE (carboxypeptidase E)
- DBH (dopamine beta-hydroxylase)
- DHCR24 (24-dehydrocholesterol reductase)
- DHCR7 (7-dehydrocholesterol reductase)
- FDPS (farnesyl diphosphate synthase)
- GSTM2 (glutathione S-transferase mu 2)
- HBB (hemoglobin subunit beta)
- HBD (hemoglobin subunit delta)
- IGF2 (insulin like growth factor 2)
- IGFBP6 (insulin like growth factor binding protein 6)
- IGHM (immunoglobulin heavy constant mu)
- IGKC (immunoglobulin kappa constant)
- IGLJ3 (immunoglobulin lambda joining 3)
- KCNK3 (potassium two pore domain channel subfamily K member 3)
- NRGN (neurogranin)
- PENK (proenkephalin)
- SPRY2 (sprouty RTK signaling antagonist 2)
- TH (tyrosine hydroxylase)
- TUBGCP2 (tubulin gamma complex component 2)
- TXNIP (thioredoxin interacting protein)
